Phenotype: resistance to chemicals: normal (menadione)
Species: Nakaseomyces glabratus CBS 138
Database: Candida Genome Database phenotype annotations
Parent terms: is a resistance to chemicals: normal

Genes whose perturbation gives this phenotype (1):
- CTA1 (catalase A): null, haploid, classical genetics PMID:19722092
